Organism: Homo sapiens
Source: ChEA3 tissue library, fibroblast
Content: genes co-expressed with the factor in samples of this tissue

Co-expressed genes (300):
SLC11A1, TSPAN10, NCKAP1L, EFCAB12, LASP1NB, YEATS2, GTF2IRD2, TMEM120B, E2F3P2, ZFR2, ATG16L2, ODAD1, ZNF3, TTI2, MARCKSL1P2, DDX25, H4C1, SHF, ZNF90P3, ACSF2, SULT1C2, LAIR1, H4C13, ARGFXP1, SLC28A2,
ZNF500, NPHP1, ANKRD30B, CCL16, ZNF781, H2AC12, CD6, ZNF556, SLC24A4, XYLT2, SPIB, LNX2, H2BC3, H2AC7, ACOXL, PGPEP1, DDX19A, H4C16, OR51E2, OSBPL10, AC098614.2, U91328.2, GPR137C, ATP5PD, DACT3,
ZNF623, ZNF835, VPS50, EHMT1, H4C9, DNAL1, TUBD1, HEMK1, LGR6, PCDHGB8P, H4C11, CCDC24, ST8SIA1, SLC16A10, ISCA1, GSTO2, NUGGC, SLC1A6, FKRP, ZNF8, AZU1, DAND5, AMT, H4C2, S1PR3,
DAGLB, RAB37, SGSM2, WDR31, TCF7L1, H4C5, ANKRD62, SIAE, ZGLP1, ARGFX, H4C8, C5AR2, BLTP3A, ZSCAN5A, KCNMB4, AC111200.2, ADGRD2, C20orf144, HS3ST2, H2BC11, CLDN16, TMEM266, PTCH2, NOX5, GPR4,
RTCA, H2BC17, ADGRF1, PTCH1, H4C6, H3C13, H2BC15, H2AC15, BRIX1, PEX26, MATCAP2, ZNF277, TMEM107, MRPS17P1, EPHA3, CATSPERG, H2BC7, NCBP3, AGBL2, ICA1L, H2AC4, VENTX, CHAF1B, NPAP1P3, CPT2,
MAPK12, MICA, LILRA5, INMT, TCF23, AS3MT, GREB1, COL27A1, H2BC10, TEDDM1, RP11-566K19.12, CDC5L, H2AC8, ZNF383, DBP, KIAA0586, AC008132.13, ZNF638, H2AC21, VTI1A, PLCD4, ZNF382, SLC5A5, AC110926.4, KDM4B,
GSTT4, ZBTB25, SCLY, TAF1D, H4C15, OAZ3, CRACR2A, KBTBD12, H4C4, RP11-305B6.1, KLHL2, DPP9, KY, KMT5C, AOC4P, H2BC20P, PAIP2B, H2AC2P, MAP3K11, RP11-333E13.4, RP11-570L14.1, KLRK1, PLPP2, SLC15A1, F2RL3,
TDRD12, GTF2IRD1, SPAG7, FOXR2, DPF2, INPP5B, CACNG8, ZSCAN31, TMEM130, SACK1F, NDUFS7, DNAH9, H3C12, TLCD2, BRAT1, INTS10, TMEM14DP, PPIE, D2HGDH, CTD-2369P2.10, H3P4, SYT13, DAZAP1, AC004386.4, CDK10,
PPIAL4G, ODAPH, HMGB1P45, HAMP, H2BC9, RP11-771F20.1, FUT2, RP1-62D2.4, NDUFB1, NEK4, FUT1, PRKN, AC074019.2, OR7D2, TOR3A, TSLIG3C, PSPN, MIR9-1HG, SMARCE1P1, TXK, HSD17B13, OPRK1, RPS6KA5, RP11-252A24.2, H2BC2P,
DEF8, DNAAF8, AKIP1, PRMT7, PFAS, RP3-342P20.2, ZNF587, H2BC4, FBXO46, HNF1B, TBR1, ELAPOR1, ZNF490, H4C14, ADRB1, SCAI, ADPRHL1, CD300LG, IREB2, RAB11FIP4, RPS6P20, MAST1, RP11-465N4.2, MOBP, SEC22A,
PLEKHJ1, AL354828.1, ALDH8A1, PLEKHG6, RND2, RP11-434D12.1, SAMD13, ZNF674, NDRG3, TRMT9B, TAF8, FAM221A, AC011515.2, GSTT1, ASRGL1, NOVA2, GNPTAB, PLEKHG3, ABHD1, NMNAT1, MPV17L, KIR2DL2, RIPPLY3, H2BC5, PSD4,
SPDYE21, PCYT1B, ADAMTS18, GRAMD4P5, GTF3C5, RIMBP3, SRARP, NKAP, ING1, RP11-229P13.2, C6orf132, ANGPT2, RP11-162A23.5, H3C1, MRO, ELOA3BP, ETV3, RP11-483E23.2, RALBP1, RP11-701I24.1, RPL7L1, KIF6, NGRN, POLB, DNAI4

Transcription factor: ANKZF1 (ankyrin repeat and zinc finger peptidyl tRNA hydrolase 1)
